Organism: Homo sapiens
Source: Gene Ontology annotations
Aspect: biological process
Evidence codes: IEA electronic annotation

Genes annotated directly (2):
- YWHAZ (tyrosine 3-monooxygenase/tryptophan 5-monooxygenase activation protein zeta): involved in, IEA
- PLXND1 (plexin D1): involved in, IEA

GO term: synaptic target recognition
The process in which a neuronal cell in a multicellular organism interprets signals produced by potential target cells, with which it may form synapses.
Identifier: GO:0008039
Synonyms: neuronal targeting
Parent terms: is a neuron recognition
